Organism: Homo sapiens
Source: DoRothEA, low-confidence levels D and E
Confidence scale: A (highest, curated) to E (lowest, predicted from motifs or co-expression)

Confidence E, positive mode of regulation (1161):
CYP2C8 KDM4E SOX5 SLIT3 MYH9 EMX2 FBN1 NTRK2 UVRAG NALF1 ITGA10 MSH2 NCAM2 DIPK2B IGFBP3 COL12A1 PHTF2 VASN HK1 USP43 TMEM53 MYMK PDZRN4 KCNAB1 IRAG1
TM9SF3 PELI2 SDR9C7 VTA1 TRIM65 TNFAIP3 PALLD TRIB3 APP RBFOX2 PCDHB4 PRKG2 FMOD PPFIA2 GUCY2D SERPINF1 RGS7 SASH1 SRGN ADI1 RGPD8 H2BC18 LIPI FAM169A PHIP
CDS1 IL1R1 FAM149A IFT172 LGR6 DPYSL5 HCAR2 BCAT1 ZNF567 OR51S1 DPYSL3 CD4 FGFR1 EXT1 SURF4 ADGRG6 TINAGL1 ACTN1 OR13C4 FOSL2 GALNT10 NTN1 SIGLECL1 FAXDC2 APBB2
EHD2 KCTD3 IRAK3 ESAM FBLN5 TIPE3 TGFBR3 TIMP2 FZD6 GRIP1 ARHGAP35 DHRS7 SLC8A1 AARS1 ITGBL1 ARPP21 SVEP1 TBX2 MYOCD SEMA3C SLC4A5 LCA5L GFRA4 MANSC1 HMCN1
SERP1 LDOC1 ARG1 CD163L1 BCAS3 ABI3BP WDR90 SHLD2 STT3A FHL5 NBL1 PPARGC1A COL14A1 MID1 RBPMS2 EXOC7 NTSR2 ZFHX4 C1R OAT SSBP1 CCDC91 MIPEP PRRC2C TOMM20
MYRIP ARAF VPS35L CSRP2 NOX5 NKD1 RFTN1 FIBIN PLEKHG6 PCOTH CDKN2D DNAH1 HADH FRZB FAS HTR1B CPED1 OR1M1 OSR1 TET2 ELAPOR2 POLN EBF1 C7 MAP9
PCBD1 INSR PLN YTHDC2 PROS1 NFATC3 GBP7 BCAM GJA4 CCDC88A VWF B4GALT7 EGFR C1QTNF9B WDR72 FAM149B1 TMEM140 RBMS1 LRPPRC IBTK CXCL2 NEURL1 CLEC14A ARID5B ANKRD65
PLEKHA5 SRPK2 CP CAV2 ZNF225 GLRX LHFPL5 GYPC SARS2 NLRC3 LMO7 BNC2 SLC60A1 FABP1 ARHGAP6 ITPRIPL2 ZNF302 ARID2 CDR2 PTPMT1 RERG CSPG4 DSTN CTSO ARSJ
FIS1 PKP4 RIOK3 HEYL NADK2 SH3BGRL TMCO6 TPM1 OMD RASSF8 RERGL SUN1 MBNL1 ATRNL1 CNR2 ERP27 C12orf75 RLN1 ZNF345 NCOA6 KCNA5 SCARA3 DACT3 ABCB1 TGIF1
WBP1L MON2 PHF8 OR51E2 SLC12A4 OR6N2 CFAP47 SPAM1 CCN5 SPEG CSRP1 ITGB3BP OR1K1 SERPINA10 SLC9C1 ZNF462 USP33 GATA6 PDLIM5 SPARCL1 LRRC7 BCLAF3 GNAS KCNS3 ANTXR1
JAM3 HRC SCRN3 FAM186A ACTN4 TAAR6 RNF115 SHOX2 SLC25A30 SPRED2 TEX30 OR11H1 RHOB UMODL1 PSTK ZDHHC2 PCDH17 TAX1BP1 SPEF2 FAM169BP SLC10A6 LAMA4 FSIP2 MARVELD1 ICA1
VAV3 TSC22D1 ZBTB11 GC ALAS2 CRB1 NBAS ST8SIA6 PRRT1 TFCP2L1 NGF IL22RA1 FBXL18 SPRR2E BTBD8 ZNF614 MIOS F10 PRDM16 GZMA ADGRV1 TSPAN6 CHSY3 PDCD1LG2 MRPL20
FOCAD ZKSCAN7 SLC44A5 TES ATXN3 SP110 ATP8B4 KLHL13 PRR15L GATA2 SPRR2D SLC9B1 ACTRT3 EIF2AK4 PAM PDE4D SLC1A3 OR51I2 KRTAP19-8 NLGN3 RBPMS SYCP2L MMRN2 EFNB2 NHS
SP140L TXN2 CFH REEP5 LRRD1 DDR2 GMFB CD5L COL1A2 MMP2 TSPAN18 PMEPA1 TAGLN SPINK13 MYCT1 CLN3 GLIPR1 RIF1 C4BPA EPAS1 PLCH1 SCG2 NIBAN1 SNAP23 AK3
PARVG GKAP1 BTN3A3 STOM CDYL CABLES1 RFLNA TBP CDH5 CCDC18 DNLZ EFEMP1 PLCE1 DOCK10 C1QTNF1 HTR4 SLC49A4 NEDD4L SGCG SLC38A4 RGS7BP CHST11 KLRC2 WWP2 TSPAN8
CDKL3 DICER1 NMD3 CCN2 ZSWIM4 MAP3K2 EVI2B AKAP12 LTBP2 PAK3 SOX7 ALOX15 BPTF CRISPLD1 ZNF195 STK31 FAM131C FNDC1 DHX15 IL33R CDH10 GPX3 DIPK1A FGD4 MAP7D2
OR10X1 COL8A1 NR2F2 CD101 PICALM ZFP2 MEPE OR4K14 FOXD1 NAV2 POLA2 NET1 CFD TM4SF1 LDLRAD4 NRXN1 AZI2 BFSP1 PCDHB6 CDH19 KLRG1 HAS1 ABCB11 NUP98 CPXM2
SCML4 ZC3H12C RNF43 TCAF1 DGKB IVNS1ABP ATP10A GET4 CRIM1 CPLANE1 ETS2 ANAPC5 INSL4 ANKRD36 ZFP36L2 ARL5A RFX3 PRKN CYBRD1 GADD45B GEMIN2 C21orf140 LOX PLAT NPTN
VGLL3 ARHGAP32 COBLL1 LTBP4 SRPX2 LHFPL2 SPECC1L RSPH10B OGN BCLAF1 PPHLN1 VIM GALNT13 MANSC4 LY75 ASAP1 TMEM220 SESN2 ACACA FLNA EPB41 ZFP37 AFAP1 TCP11L1 EFL1
CRIP2 BTN1A1 NEDD9 HECW1 AOC3 SLC60A2 CFAP69 LHFPL6 NUDT4 PARM1 OR13C3 PLCB1 EVC VCAM1 SLC37A2 MAGEA9B ALG1L1P CEP290 ENG OXSM SMOC2 POU6F2 OBI1 FGL2 CFAP70
TACC1 TACR1 NUP62CL YY1AP1 ZFP36L1 CLIC4 AEBP1 SH3BGR DNAJC25-GNG10 SLPI FYB1 PACRG VCPKMT TPM4 ARIH2 DCD FOXO1 CS SLC24A2 CATSPERB NIPAL2 RBM24 KPNA1 MACF1 RUFY3
DCDC1 DNAJC25 TIMP3 MAP1B NDNF HSPBAP1 PAN3 TWSG1 BEX4 SFRP2 C8B EDIL3 HEPH TMEM207 MFGE8 SRPX POLK ATAD1 BDP1 DRD3 PDPR SOX17 RASIP1 GTF2F2 PLPP3
MTMR6 CYC1 PTHLH SERPINA9 TMCO4 FRYL MTHFD2 HLA-DRB1 PTGS2 SPACA5 SIX4 HDGFL1 SEPTIN14 NDUFS3 ART1 NXPH3 ACTA2 ZBTB2 TMEM255B TOGARAM2 CNTN4 PCMTD1 SLC7A2 WRN FRMD6
ZNF592 RASL11A GLIS3 ANKRD17 TNFSF4 CSGALNACT1 ENPP5 TP53I11 PATJ C11orf96 MYH11 SERPINE2 RCAN2 TCEAL2 WDR27 CSE1L RNF39 FHL2 MRPL16 SPAG6 CENPI OR5M3 DEFB113 TNRC6A UBA2
PPIH NUCB2 MLF1 SATB2 ANKUB1 MEDAG RNF217 TIA1 SPART NIPSNAP3A ARMC8 TCEAL6 POSTN ANKRD13D RBMS3 LTBP1 MICU2 ZNF385B VPS4A HTATSF1 CTTNBP2NL PGRMC1 CAV1 DGKH FAM177A1
NPNT MYO1D DDX19B IFI16 DIRAS3 BGN FER MEF2D A2M TXNL4A CCN3 DCHS2 SLC38A2 ARSB SGMS2 MOGS S1PR3 FGFBP1 FGD3 METTL3 VEGFC CLU SNCG TLK1 YIF1B
PLA2G4E TAMALIN G3BP2 CDKN1A ETS1 OR5B21 HTN3 SLA CALD1 ID2 CSMD3 IRF2BP2 ZNF449 ULK4 ACKR3 BEX3 VIPR2 MFAP4 PLEKHA7 NPR1 GPHN HEATR5A CHRM3 PCDH10 CHD5
NECAB1 STOX2 DMD SKI FAM135A FOXL1 SERINC3 ADGRL3 PTPRA IL38 TP53INP2 BMX GSN DCBLD1 PPP3R2 ATF7IP2 TMTC1 ELOF1 FBXL4 IGF2 AOX1 EFCAB14 BIRC2 OR4K17 AGTPBP1
TTC39C LMNTD1 ATR CNTN1 TSLIG3A CAVIN1 TFPI APOD EDNRA KRT20 HNRNPAB PDE3A ACP2 KLF4 CEP112 FAM177B ALDH4A1 SDC2 TAS2R14 LCE1F ZNF182 SIDT1 SHROOM4 OLFM1 ITGA8
FSTL1 ZNF334 NTF3 ZNF572 DNAJC16 E2F6 FAM216A SCRG1 ADGRA3 GGT5 PEAR1 FOXP1 TMCC2 SPRY2 PRRG4 MGP AUNIP CDC50B PMS2 MYOF FOXC2 MED15 KCNMA1 FGF19 PRPS2
NDST1 ANXA1 FAM193B OR11H2 PDE4B NDRG1 OR7A17 PHLDA1 PECAM1 WWC2 C8orf89 PLS3 DCN SYT1 PAIP2B SELP PSMC2 HLA-E ZMYM2 F3 MALRD1 GRHL3 FZD1 EBF3 HPF1
HMGCR CNTNAP3B SYNE1 PPT2 SYBU USP22 TBX18 NXPE1 ATP1B2 CD9 TNPO1 NR3C1 HAUS2 ABCA10 ADGRA1 ENAM SCAMP1 CCDC178 DUSP1 LDB2 FGF13 RAB34 PIP4K2A BMPR1B CRP
EMP1 CPOX ACOT7 PDE5A PKD2 ADGRL2 PJA1 HTN1 IGFBP7 AKAP6 ENPEP GADD45A GEMIN7 KIRREL1 TGFBR2 CCL4L2 BMP2 CACNB2 CALHM5 RUNX1 MFAP5 DTD2 ACKR4 CIMIP2A LRTOMT
LAMA2 NGFR DOC2B KANK1 HMBOX1 RGS1 SYNPO2 CREBL2 SOAT1 POLR3C SLCO1A2 RUVBL2 EMP2 FOXP2 EIF3A ESYT2 PPP2R5D MMRN1 CNOT1 TAF1B FGF18 MYCBP2 GYS1 ZEB2 SEL1L3
VCL ADAM17 HELB KCTD10 GALNT15 IGFBP6 EYA2 CYP1B1 SGCE CDC42BPA AVPR1A MITF TMEM232 YIPF4 DYDC2 FASTKD1 SPOCK2 CARHSP1 UTY PSMD5 B3GALT2 ID4 ADRA2C PTGIS MBD5
PLA2G2A GRPR ADAMTS1 MYLK DNAI7 TCEAL5 CR2 EWSR1 TBC1D1 C18orf32 ACP3 DCAF13 H2AC11 DUSP8 RWDD1 TPK1 SEMA4G ERG SBSPON TRMT9B SRD5A3 PCDHB12 OR11H12 WTIP MTARC1
TTLL12 OMA1 SPINT4 EVI5 NPEPPS PHC2 GJA5 CATSPER3 HEXB FNDC3B NT5C3A METTL27 PIGS OCA2 TYRP1 ST6GALNAC3 CREB1 JMY ADAM29 AMIGO2 WWTR1 UAP1 RIMS2 USF1 TAFA1
KY SIN3B SUSD5 GTF3C3 CHRNB4 MAGT1 CKAP5 BEX1 SPTY2D1 BDH1 KRTAP23-1 FILIP1 LRRC37A3 NUP62 DST MYO15A PDLIM3 AREG GMDS DUSP4 CLSTN2 LAMC1 LMCD1 CREB3L2 MC3R
KLRC3 KLF2 PSEN2 OR4C12 FKBP15 CD93 KRTAP4-9 CYRIB GRM7 FBLN1 FAM170B PSPC1 AGXT2 ROCK1 CARD14 DNASE2B TRIO CRLS1 ADGB ZNF766 UNC13C C1S TLN2 JAG1 GPC6
ITPR1 KLF11 FAM13A ARHGAP25 KIF2A TM6SF1 LRIF1 CCNB3 AGMO NPY1R RYR2 INMT NT5C2 CEP15 PDE1A LCT TMEM165 OR2A12 MET CLRN3 PCM1 ATL3 IL4I1 RPSA S1PR1
CCL3 JAK2 C10orf90 KLHL40 GPC4 LTBP3 PLAC1 MINDY4 SULF1 RAB31 RNF212B INHBA EPRS1 MCAM FBXL7 SKAP2 TBX3 PRRX2 CNEP1R1 SEMA4D NOTCH3 KIT SLC5A8 AMBRA1 BTNL9
ART4 PRUNE2 AACS LSM10 BRINP1 TMEM132C EOGT NT5M ABHD12 CHCHD3 LACTB2 ADARB2 KRTAP4-7 TMEM47 OR52J3 ZNF780A ZNF85 PTPRB DACT1 BRD4 PCNP ST7 PDE7A KANSL3 NDUFA6
EFHD1 SBNO1 NDUFV3 SWAP70 HMGCL ATP8B1 CPE GLDN DKK2 ACKR1 CACNA1C SYT11 IL37 PGM3 SFPQ FAM221A CARD16 DMBT1 OR4S2 OR1L4 RIMKLB TRGC1 MRAP2 ADCY3 LARGE1
ALG1 CDH12 TGFB1I1 ITSN1 ACTG2 COL8A2 CAST YAE1 LRRC32 HCAR3 CCDC3 FAM53B OR7A5 AXL RTP5 FN1 OR6A2 TTC29 C1QTNF7 SULT1E1 ABI2 RNF111 CPNE8 CLMP NT5E
SORBS2 RGSL1 RAB3IP OR6B1 PHLDB2 DOCK9 ACSL5 MSRB3 CASP1 AMTN CCNP EVA1C ADPGK CRLF1 SLC1A5 PALM2AKAP2 ACADM NTRK3 CNN1 ITGB4 PRKRIP1 LMOD1 FAM107A SERPING1 LEPR
HRH1 LRRC10B OCLN GPRC5A ZBTB14 NEB FBXO11 RGMA KCNMB1 SPG11 FBLN2 CHSY1 SLC35D1 ALCAM ZNF763 TMC6 SCN7A ENPP4 PRMT2IP GNGT1 P4HA3 FLI1 BOLA1 ZNF638 ZBTB7C
VPS13B TRABD2B TAB2 CNRIP1 ACBD7 DEPP1 PSKH1 CAMSAP2 TWIST2 SRL HTR3E

Transcription factor: FOXC1 (forkhead box C1)
